# regulation of response to reactive oxygen species

Organism: Xenopus tropicalis
Source: Gene Ontology annotations
Aspect: biological process
Evidence codes: IEA electronic annotation

Any process that modulates the frequency, rate or extent of response to reactive oxygen species.

Genes annotated directly (3):
- sesn1 (sestrin 1): acts upstream of or within, IEA
- sesn2 (sestrin 2): acts upstream of or within, IEA
- sesn3 (sestrin 3): acts upstream of or within, IEA

Identifier: GO:1901031
Synonyms: regulation of response to active oxygen species; regulation of response to AOS; regulation of response to reactive oxidative species; regulation of response to reactive oxygen intermediate; regulation of response to ROI; regulation of response to ROS
Parent terms: is a regulation of response to oxidative stress
Regulates: regulates response to reactive oxygen species
